Organism: Homo sapiens
Source: ChEA3 tissue library, lymphatic
Content: genes co-expressed with the factor in samples of this tissue

Co-expressed genes (300):
CMC2, OR7D2, GS1-124K5.12, PDSS2, MTRNR2L13, TMEM11, DOK7, TIPIN, MTND1P11, EIF3EP2, RIBC1, ZSCAN22, SNIP1, WDR20, ISCA2, GJB7, RP1-261D10.1, RP11-430L17.1, RP11-271C24.3, CCL28, RPS3AP12, MLX, ZNF669, ANGPTL7, POLHP1,
ZNF716, RPS15AP16, RP11-730A19.5, AC005154.8, RP11-298I3.5, WDCP, ADPRM, ZBTB3, MFAP1, TBCCD1, BRD7P4, PSTK, RP11-90O23.1, BORCS5, MAPK1IP1L, FABP2, SERPINB8, C16orf95, MIEF2, RP11-170N16.2, TPM3P7, TPMTP1, B3GNT4, CDCA4P1, AC125238.2,
PMS2P7, RPL23AP55, NT5CP1, AMD1P3, CTD-2547L16.3, ZNF2, MIEF1, RPL35P3, C7orf25, ATP5PBP1, DOCK8-AS1, RP11-43D4.2, HNRNPA1P50, SLC10A2, CISD2, RP11-506B6.7, RP11-113K21.1, RPS6P25, C9orf85, TRIM68, RP11-330L19.2, RPL12P21, RP11-231P20.6, XPO5, AK4P1,
RP11-405L18.4, NDUFB4P3, RP11-416L21.2, RPL13P4, DYNLL1P2, SIX3, ANKRD34A, RP11-449H3.3, RP11-101B14.1, QRFP, KIAA0513, RP11-55K22.2, TMEM169, RP11-349G13.1, AC138517.4, RP13-198D9.4, DEDD, KPNA1, GPR157, OXSM, RP11-1060J15.3, CNTD1, TMEM213, SNAPC2, RPL21P136,
RP11-173A6.2, RP11-10D7.5, HNRNPA1P35, PGPEP1L, KCNJ9, AL590762.10, ZNF747, ALX4, RP4-800M22.2, SNRPCP4, RP11-587D21.1, RAD51AP1P1, DPRXP4, ELOCP19, CLLU1, RP11-326A13.3, RP11-568G11.5, RP11-365D9.1, NT5DC3, VPS37A, RP11-330M2.3, HUS1, CCDC74BP1, FTLP6, TRBV7-5,
RP11-101B14.4, RPL7P17, MTND5P25, FMO8P, AAR2, RP11-769N21.2, TRIM61, KRT8P23, RPLP0P2, TOR1A, FAF2P1, IRAK2, MTND2P19, VN1R65P, RP11-382D8.3, GOLGA2P4, FBXO28, DIABLO, CELA2A, CAAP1, CTD-2501B8.1, AC069542.1, ZPLD1, AC073476.1, COX6CP17,
RP11-597M17.3, IGKV7-3, TMEM217, GDPD1, KCTD9P4, HRH4, VPS26BP1, RP11-269G24.7, RP11-611O2.2, BCLAF1P1, RP11-292B8.2, NT5CP2, GAPDHP59, MTCO3P23, TRAF6, SPATA32, DDX11L8, DCTPP1, ZHX1-C8orf76, RP11-677N16.1, GDF5-AS1, CTB-179I1.2, LY6G5C, YRDCP1, TMEM140,
NEURL1, ZMYND19P1, MTCO3P44, MARK2P9, WFDC8, RP11-358L22.2, DUXAP7, RP11-347J14.4, AC011933.2, CARD19, DDI2, TUBB3P1, TMEM126A, RNF138P1, RP11-162G10.1, C8orf74, CLEC4GP1, TCEA1P4, SMR3B, RP11-136I13.2, RP1-128O3.5, PCGF6, FCF1P7, AP1B1P1, AC007899.3,
MTCO1P4, HARS1, ACTL11P, RP11-289A15.1, AC073551.1, IL1RN, LRRC72, AC008759.1, RP11-380G5.3, FRRS1L, COX6B1P5, PLET1, TICAM1, RP11-330C7.4, COMMD2, RP3-425P12.4, CATSPERH, C4orf17, CYP4F22, RP11-541E12.1, RP11-744K17.8, SLC39A4, TYW5, IGHV1OR16-3, ZBTB43,
RP3-366N23.4, MAGOH3P, GPR3, OR4D10, ACP6, RP11-17P16.2, RPS26P21, DPY19L2P5, RP11-288K12.1, AC011530.4, DNAJC19P5, SLC25A6P3, SLC16A12, MTF1, RP11-333E13.4, FGFBP3, GJD4, PROX2, RP1-145M24.1, ARB2BP, TRAJ35, CTD-2613O8.1, KCNRG, CCL22, CTD-2218G20.1,
SMOX, DDX52, RP11-104G3.7, RP11-568K15.2, TSPAN31, RP11-662B19.1, FNDC7, RP11-820K3.4, RPL13P6, RP3-499B10.3, DCLK3, NEFM, RNF7, RP11-345J4.5, ZNF155, MRPL53P1, FLJ42102, SH3BGRL3, AGBL3, RPL5P30, MTCO1P6, BNIP5, RPS27P16, DDX43, ZNF17,
RP11-231N9.1, WDR54, HMGB1P44, MARCKSL1P2, GPAT3, IZUMO1, TYR, DIO1, RP11-299J3.6, TMEM106A, RP11-389O22.5, NIFKP4, AOC2, TTC33, RPL23AP23, POC1B-GALNT4, CR1L, BTBD18, RP11-177N22.2, AC006014.8, SYS1-DBNDD2, AGBL5, NUDCD2, DDX11L5, MTND5P33

Transcription factor: ZNF584 (zinc finger protein 584)
